Organism: Mus musculus
Source: Mouse Genome Informatics, Mammalian Phenotype annotations of single-gene genotypes

Genes whose perturbation gives this phenotype (23):
- Tpp1 (tripeptidyl peptidase I): Tpp1<tm1Plob>/Tpp1<tm1Plob> PMID:15483130
- Adgrv1 (adhesion G protein-coupled receptor V1): Adgrv1<frings>/Adgrv1<frings>; Adgrv1<tm1Pwh>/Adgrv1<tm1Pwh> PMID:15207856; Adgrv1<tm1Msat>/Adgrv1<tm1Msat> PMID:15606908; 1 more
- Tecta (tectorin alpha): Tecta<tm3.1Gpr>/Tecta<+> PMID:24363064; Tecta<tm4.1Gpr>/Tecta<+> PMID:24363064; Tecta<tm5.1Gpr>/Tecta<+> PMID:24363064
- Elp1 (elongator complex protein 1): Elp1<tm1.2Id>/Elp1<tm1.2Id> PMID:22922231; Elp1<tm1.1Id>/Elp1<tm1.2Id> PMID:22922231
- Scamp5 (secretory carrier membrane protein 5): Scamp5<tm1Smoc>/Scamp5<tm1Smoc> PMID:32020363
- Syngap1 (synaptic Ras GTPase activating protein 1 homolog (rat)): Syngap1<tm1Rlh>/Syngap1<+> PMID:23141534
- Pah (phenylalanine hydroxylase): Pah<m1Btlr>/Pah<m1Btlr>
- Fmr1 (fragile X messenger ribonucleoprotein 1): Fmr1<tm1Cgr>/Y PMID:18093519; Fmr1<tm1Rbd>/Y PMID:20011099; Fmr1<tm1Cgr>/Y PMID:11301211
- Ube3a (ubiquitin protein ligase E3A): Ube3a<tm1Alb>/Ube3a<+> PMID:9808466; Ube3a<tm1Alb>/Ube3a<tm1Alb> PMID:9808466; Ube3a<tm1Yelg>/Ube3a<+> PMID:25866966
- Thrb (thyroid hormone receptor beta): Thrb<tm1Df>/Thrb<tm1Df> PMID:11496110
- Cntn5 (contactin 5): Cntn5<tm1Kwat>/Cntn5<tm1Kwat> PMID:12653969
- Hnrnph2 (heterogeneous nuclear ribonucleoprotein H2): Hnrnph2<em2Jpat>/Y PMID:37463454; Hnrnph2<em1Jpat>/Y PMID:37463454; Hnrnph2<em1Jpat>/Hnrnph2<+> PMID:37463454; 1 more
- Fyn (Fyn proto-oncogene, Src family tyrosine kinase): Fyn<tm1Yik>/Fyn<tm1Yik> PMID:7723633
- sims: sims/sims
- Mbp (myelin basic protein): Mbp<shi>/Mbp<shi> PMID:6168677
- Agpat1 (1-acylglycerol-3-phosphate O-acyltransferase 1): Agpat1<tm1Garg>/Agpat1<tm1Garg> PMID:28973305
- Eef1d (eukaryotic translation elongation factor 1 delta): Eef1d<tm1.2Mkma>/Eef1d<tm1.2Mkma> PMID:30333725
- Gng3 (guanine nucleotide binding protein (G protein), gamma 3): Gng3<tm1.1Rbs>/Gng3<tm1.1Rbs> PMID:15314181
- Gabbr1 (gamma-aminobutyric acid type B receptor subunit 1): Gabbr1<tm1Bet>/Gabbr1<tm1Bet> PMID:11498050
- Senp2 (SUMO/sentrin specific peptidase 2): Senp2<tm1Eyeh>/Senp2<tm1Eyeh> PMID:25189211
- Elfn2 (leucine rich repeat and fibronectin type III, extracellular 2): Elfn2<tm1(KOMP)Vlcg>/Elfn2<tm1(KOMP)Vlcg> PMID:31485013
- Lgi1 (leucine-rich repeat LGI family, member 1): Lgi1<tm1.1Ics>/Lgi1<+> PMID:20659958
- Prrt2 (proline-rich transmembrane protein 2): Prrt2<tm1a(KOMP)Wtsi>/Prrt2<tm1a(KOMP)Wtsi> PMID:28007585

Phenotype: audiogenic seizures
a reflex seizure triggered by loud noises
Identifier: MP:0001496
Parent terms: is a convulsive seizures; is a environmentally induced seizures
